Organism: Danio rerio
Source: Alliance of Genome Resources curated wild-type expression
Aspect: zebrafish anatomy

Genes expressed here (3):
- celsr1b (cadherin EGF LAG seven-pass G-type receptor 1b): (Hatching:Long-pec, RNA in situ) PMID:35213071
- celsr3 (cadherin, EGF LAG seven-pass G-type receptor 3): (Larval:Protruding-mouth, RNA in situ) PMID:35213071
- ucn1 (urocortin 1): (Pharyngula:Prim-15, RNA in situ) PMID:20533356

Structure: tract of the caudal commissure
Tract which originates from several clusters of cell bodies in the rostral midbrain, the anterior tegmentum and the nucleus of the posterior commissure.  The neurons that are part of the nucleus of the posterior commissure have axons which course ventrally toward the anterior tegmentum, while the ventral tegmental clusters of neurons have axons which course dorsally along the posterior commissure and cross the dorsal midline to the contralateral side they then turn posteriorly and extend to the posterior region of the tegmentum and eventually into the hindbrain via the tract of the postoptic commissure. .
Identifier: ZFA:0005452
Synonyms: tract of the posterior commissure
Parent terms: is a white matter; part of caudal commissure
